GO term: dendrite development
Species: Gallus gallus
Database: Gene Ontology annotations
Description: The process whose specific outcome is the progression of the dendrite over time, from its formation to the mature structure.
Identifier: GO:0016358
Parent terms: is a neuron projection development; is a anatomical structure development
Child terms with annotated genes: dendrite morphogenesis (16); dendritic spine development (9)
Aspect: biological process
Evidence codes: IBA biological aspect of ancestor; IEA electronic annotation

Genes annotated directly: involved in, IEA (6):
CD3E, FLRT1, GPR37, MPDZ, PRICKLE1, TRAPPC4

Genes annotated directly: involved in, IBA (7):
- KLHL1 (kelch like family member 1)
- MAP1A (microtubule associated protein 1A)
- MAP1B (microtubule associated protein 1B)
- MAP1S (microtubule associated protein 1S)
- MCF2 (MCF.2 cell line derived transforming sequence)
- NTN3 (netrin 1)
- SCARF1 (scavenger receptor class F member 1)

Further genes annotated to more specific terms (19):
SRGAP2, PHACTR1, MAP2, ABITRAM, TMEM106B, MAP6, IQSEC1, BLOC1S6, SLC12A5, CTNNA2, FARP1, EPHB1, ZNF365, EPHB3, SDC2, A0A8V0X3V8, CDC42, BTBD3, EPHB2
